Relations of Homo sapiens FNDC7 in curated interaction databases, through Pathway Commons

FNDC7 interacts with DDX39A (BioGRID) [PMID 32393512]; SNIP1 (BioGRID) [PMID 30404004].